# negative regulation of epithelial cell apoptotic process

Organism: Danio rerio
Source: Gene Ontology annotations
Aspect: biological process
Evidence codes: IMP mutant phenotype

Any process that stops, prevents or reduces the frequency, rate or extent of epithelial cell apoptotic process.

Genes annotated directly (1):
- mdm2 (MDM2 proto-oncogene): acts upstream of or within, IMP PMID:27882940

Identifier: GO:1904036
Synonyms: down regulation of epithelial cell apoptotic process; down regulation of epitheliocyte apoptotic process; down-regulation of epithelial cell apoptotic process; down-regulation of epitheliocyte apoptotic process; downregulation of epithelial cell apoptotic process; downregulation of epitheliocyte apoptotic process
Parent terms: is a negative regulation of apoptotic process; is a regulation of epithelial cell apoptotic process
Regulates: negatively regulates epithelial cell apoptotic process
